Organism: Mus musculus
Source: miEAA, GO Annotations indirect mature

microRNAs (87):
mmu-let-7a-5p, mmu-let-7b-5p, mmu-let-7c-5p, mmu-let-7d-5p, mmu-let-7e-5p, mmu-let-7f-5p, mmu-let-7g-5p, mmu-let-7i-5p, mmu-miR-1199-5p, mmu-miR-124-3p, mmu-miR-1264-3p, mmu-miR-129-1-3p, mmu-miR-129-2-3p, mmu-miR-129-5p, mmu-miR-132-3p, mmu-miR-133a-3p, mmu-miR-136-5p, mmu-miR-138-5p, mmu-miR-141-3p, mmu-miR-149-5p, mmu-miR-155-5p, mmu-miR-15a-5p, mmu-miR-17-5p, mmu-miR-181a-5p, mmu-miR-181b-5p,
mmu-miR-185-5p, mmu-miR-1894-5p, mmu-miR-190a-5p, mmu-miR-1943-5p, mmu-miR-1961, mmu-miR-19b-3p, mmu-miR-1b-5p, mmu-miR-200a-3p, mmu-miR-202-3p, mmu-miR-212-3p, mmu-miR-223-3p, mmu-miR-24-3p, mmu-miR-297a-5p, mmu-miR-301b-3p, mmu-miR-3064-5p, mmu-miR-3067-5p, mmu-miR-3069-3p, mmu-miR-3072-3p, mmu-miR-3085-3p, mmu-miR-3093-3p, mmu-miR-3095-3p, mmu-miR-30e-5p, mmu-miR-31-5p, mmu-miR-324-3p, mmu-miR-329-3p,
mmu-miR-340-5p, mmu-miR-344d-3p, mmu-miR-344e-3p, mmu-miR-3473a, mmu-miR-3473c, mmu-miR-3473d, mmu-miR-34b-5p, mmu-miR-362-3p, mmu-miR-362-5p, mmu-miR-410-3p, mmu-miR-452-3p, mmu-miR-466b-3p, mmu-miR-466c-3p, mmu-miR-466d-5p, mmu-miR-466f-3p, mmu-miR-466i-3p, mmu-miR-466i-5p, mmu-miR-466k, mmu-miR-466l-5p, mmu-miR-466m-3p, mmu-miR-466o-3p, mmu-miR-466p-3p, mmu-miR-466q, mmu-miR-5101, mmu-miR-5113,
mmu-miR-532-5p, mmu-miR-541-5p, mmu-miR-568, mmu-miR-668-3p, mmu-miR-672-5p, mmu-miR-674-5p, mmu-miR-692, mmu-miR-741-3p, mmu-miR-7b-5p, mmu-miR-882, mmu-miR-9-5p, mmu-miR-98-5p

microRNA set: cleavage furrow (GO:0032154)
